GO term: tyrosinase activity
Species: Drosophila melanogaster
Database: Gene Ontology annotations
Description: Catalysis of the reaction: L-tyrosine + O2 = L-DOPAquinone + H2O. This reaction can use both monophenols (such as tyrosine) and catechols (o-diphenols) as substrates.
Identifier: GO:0004503
Synonyms: L-tyrosine monooxygenase activity; monophenol monooxygenase activity; monophenol oxygenase
Parent terms: is a oxidoreductase activity, acting on paired donors, with incorporation or reduction of molecular oxygen, another compound as one donor, and incorporation of one atom of oxygen
Aspect: molecular function
Evidence codes: IDA direct assay; IEA electronic annotation

Genes annotated directly (4):
- PPO1 (Prophenoloxidase 1): enables, IDA PMID:10544801; IDA PMID:22120533; IEA
- PPO2 (Prophenoloxidase 2): enables, IDA PMID:22120533; IEA
- PPO3 (Prophenoloxidase 3): enables, IDA PMID:22120533; IEA
- stw (straw): enables, IEA
